keratin filament (GO:0045095)
Homo sapiens, miEAA, GO Annotations indirect mature

microRNAs (245):
hsa-miR-106b-5p, hsa-miR-3192-5p, hsa-miR-6845-3p, hsa-miR-4651, hsa-miR-122-5p, hsa-miR-4529-5p, hsa-miR-484, hsa-miR-92a-3p, hsa-miR-30a-3p, hsa-miR-4662b, hsa-miR-505-3p, hsa-miR-483-5p, hsa-miR-519b-3p, hsa-miR-377-5p, hsa-miR-4438, hsa-miR-4647, hsa-miR-449b-3p, hsa-miR-3187-3p, hsa-miR-181b-5p, hsa-miR-519d-3p, hsa-miR-30b-3p, hsa-miR-4778-3p, hsa-miR-526b-3p, hsa-miR-548o-3p, hsa-miR-6825-5p,
hsa-miR-4779, hsa-miR-1-3p, hsa-miR-3129-5p, hsa-miR-375-3p, hsa-miR-1321, hsa-miR-4760-5p, hsa-miR-4712-3p, hsa-miR-181a-5p, hsa-miR-1249-5p, hsa-miR-6883-5p, hsa-miR-885-3p, hsa-miR-4516, hsa-miR-1304-5p, hsa-miR-4786-3p, hsa-miR-5194, hsa-miR-302d-3p, hsa-miR-7843-3p, hsa-miR-655-5p, hsa-miR-3149, hsa-miR-376a-5p, hsa-miR-4490, hsa-miR-6846-3p, hsa-miR-302e, hsa-miR-3689d, hsa-miR-196a-5p,
hsa-miR-6779-5p, hsa-miR-3942-3p, hsa-miR-3919, hsa-miR-4671-3p, hsa-miR-6515-3p, hsa-miR-5196-5p, hsa-miR-3154, hsa-miR-3123, hsa-miR-6875-3p, hsa-miR-4257, hsa-miR-3691-3p, hsa-miR-4426, hsa-miR-6754-5p, hsa-miR-8061, hsa-miR-30a-5p, hsa-miR-4796-3p, hsa-miR-199b-3p, hsa-miR-608, hsa-miR-1323, hsa-miR-4478, hsa-miR-145-5p, hsa-miR-6870-5p, hsa-miR-4747-5p, hsa-miR-192-5p, hsa-miR-3689b-3p,
hsa-miR-125b-5p, hsa-miR-372-3p, hsa-miR-193b-3p, hsa-miR-6795-5p, hsa-miR-186-5p, hsa-miR-4763-3p, hsa-miR-26b-5p, hsa-miR-2114-3p, hsa-miR-4256, hsa-miR-181d-5p, hsa-miR-324-5p, hsa-miR-1306-5p, hsa-miR-199a-3p, hsa-miR-4434, hsa-miR-6887-5p, hsa-miR-4505, hsa-miR-7850-5p, hsa-miR-4465, hsa-miR-877-3p, hsa-miR-4520-2-3p, hsa-miR-7854-3p, hsa-miR-20a-5p, hsa-miR-205-3p, hsa-miR-3619-3p, hsa-miR-5192,
hsa-miR-4529-3p, hsa-miR-4533, hsa-miR-7160-3p, hsa-miR-216b-3p, hsa-miR-5582-5p, hsa-miR-6891-5p, hsa-miR-7111-5p, hsa-miR-302b-3p, hsa-miR-3121-5p, hsa-miR-106a-5p, hsa-miR-17-5p, hsa-miR-4441, hsa-miR-652-3p, hsa-miR-3915, hsa-miR-4756-5p, hsa-miR-6799-5p, hsa-miR-3160-5p, hsa-miR-6872-3p, hsa-miR-6165, hsa-miR-195-5p, hsa-miR-8085, hsa-miR-7-5p, hsa-miR-5703, hsa-miR-769-5p, hsa-miR-7160-5p,
hsa-miR-548ar-3p, hsa-miR-520a-3p, hsa-miR-1908-5p, hsa-miR-1252-5p, hsa-miR-373-3p, hsa-miR-548ah-5p, hsa-miR-421, hsa-miR-4722-5p, hsa-miR-151b, hsa-miR-3928-3p, hsa-miR-4723-5p, hsa-miR-5692a, hsa-miR-497-3p, hsa-miR-4270, hsa-miR-1244, hsa-miR-4753-3p, hsa-miR-1914-3p, hsa-miR-4470, hsa-miR-4688, hsa-miR-302a-3p, hsa-miR-663a, hsa-miR-505-5p, hsa-miR-4774-5p, hsa-miR-124-3p, hsa-miR-224-5p,
hsa-miR-6814-5p, hsa-miR-6859-3p, hsa-miR-4262, hsa-miR-519a-3p, hsa-miR-7162-3p, hsa-miR-6847-5p, hsa-miR-26a-5p, hsa-miR-942-5p, hsa-miR-139-3p, hsa-miR-9500, hsa-miR-6809-5p, hsa-miR-1273h-5p, hsa-miR-215-5p, hsa-miR-1236-3p, hsa-miR-520e-3p, hsa-miR-4776-5p, hsa-miR-548t-5p, hsa-miR-6809-3p, hsa-miR-6721-5p, hsa-miR-6086, hsa-miR-6134, hsa-miR-7150, hsa-miR-21-5p, hsa-miR-765, hsa-miR-4710,
hsa-miR-3688-5p, hsa-miR-1207-5p, hsa-miR-20b-5p, hsa-miR-1297, hsa-miR-302c-3p, hsa-miR-5698, hsa-miR-6851-5p, hsa-miR-6785-5p, hsa-miR-136-5p, hsa-miR-4316, hsa-miR-5787, hsa-miR-548az-5p, hsa-miR-3689c, hsa-miR-486-3p, hsa-miR-6770-5p, hsa-miR-6731-5p, hsa-miR-7159-5p, hsa-miR-3689a-3p, hsa-miR-4693-3p, hsa-miR-520c-3p, hsa-miR-1827, hsa-miR-548a-3p, hsa-miR-132-3p, hsa-miR-151a-5p, hsa-miR-6873-3p,
hsa-miR-324-3p, hsa-miR-520d-3p, hsa-miR-6823-3p, hsa-miR-93-5p, hsa-miR-6787-5p, hsa-miR-4742-5p, hsa-miR-149-3p, hsa-miR-6738-5p, hsa-miR-5586-3p, hsa-miR-329-5p, hsa-miR-4709-5p, hsa-miR-4750-3p, hsa-miR-6780a-5p, hsa-miR-3150b-3p, hsa-miR-4784, hsa-miR-423-5p, hsa-miR-3937, hsa-miR-6880-5p, hsa-miR-3929, hsa-miR-3609, hsa-miR-153-3p, hsa-miR-4728-5p, hsa-miR-548e-3p, hsa-miR-335-5p, hsa-miR-6797-5p,
hsa-miR-4709-3p, hsa-miR-3175, hsa-miR-520b-3p, hsa-miR-6743-5p, hsa-miR-548f-3p, hsa-miR-4768-5p, hsa-miR-6833-3p, hsa-miR-4739, hsa-miR-548az-3p, hsa-miR-4535, hsa-miR-519c-3p, hsa-miR-133a-3p, hsa-miR-181c-5p, hsa-miR-3173-3p, hsa-miR-4272, hsa-miR-6835-3p, hsa-miR-155-5p, hsa-miR-7106-5p, hsa-miR-548e-5p, hsa-miR-5195-5p
